Organism: Mus musculus
Source: RegNetwork

Targets (24):
- Aebp2 (AE binding protein 2)
- BC018507
- Bclaf1 (BCL2-associated transcription factor 1)
- Ccnd1 (cyclin D1)
- Eed (embryonic ectoderm development)
- Ell (elongation factor RNA polymerase II)
- Ewsr1 (Ewing sarcoma breakpoint region 1)
- Ezh1 (enhancer of zeste 1 polycomb repressive complex 2 subunit)
- Ezh2 (enhancer of zeste 2 polycomb repressive complex 2 subunit)
- Gata4 (GATA binding protein 4)
- Morc3 (microrchidia 3)
- Mtf2 (metal response element binding transcription factor 2)
- Nkx2-5 (NK2 homeobox 5)
- Notch1 (notch 1)
- Nppa (natriuretic peptide type A)
- Rb1 (RB transcriptional corepressor 1)
- Rbbp4 (retinoblastoma binding protein 4, chromatin remodeling factor)
- Setx (senataxin)
- Stk38 (serine/threonine kinase 38)
- Stk38l (serine/threonine kinase 38 like)
- Suz12 (SUZ12 polycomb repressive complex 2 subunit)
- Thrap3 (thyroid hormone receptor associated protein 3)
- Trim35 (tripartite motif-containing 35)
- Zkscan17 (zinc finger with KRAB and SCAN domains 17)

Regulator: Jarid2 (jumonji and AT-rich interaction domain containing 2)
